compound eye photoreceptor development (GO:0042051)
Drosophila melanogaster, FlyEnrichr library GO Biological Process GeneRIF Predicted zscore

Set type: genes predicted for the term from their co-expression with genes already linked to it

Genes (119):
- stan (starry night)
- sano (serrano)
- hbs (hibris)
- shg (shotgun)
- Cad96Ca (Cadherin 96Ca)
- dally (division abnormally delayed)
- ab (abrupt)
- lbl (ladybird late)
- Tnks (tankyrase)
- eya (eyes absent)
- magu (magu)
- B-H2 (BarH2)
- Psi (P-element somatic inhibitor)
- fw (furrowed)
- sn (singed)
- hth (homothorax)
- tkv (thickveins)
- ec (echinus)
- gl (glass)
- jing (jing)
- nkd (naked cuticle)
- salm (spalt major)
- br (broad)
- alpha-Man-IIa (alpha-Mannosidase class II a)
- Inx2 (Innexin 2)
- Egfr (Epidermal growth factor receptor)
- TBPH (TAR DNA-binding protein-43 homolog)
- exd (extradenticle)
- tnc (tenectin)
- GILT1 (Gamma-interferon-inducible lysosomal thiol reductase 1)
- hh (hedgehog)
- wnd (wallenda)
- mth (methuselah)
- Delta (delta)
- B-H1 (BarH1)
- heph (hephaestus)
- Dad (Daughters against dpp)
- Hsp27 (Heat shock protein 27)
- Nrx-IV (Neurexin IV)
- Act5C (Actin 5C)
- Ance (Angiotensin converting enzyme)
- emc (extra macrochaetae)
- N (Notch)
- ed (echinoid)
- rump (rumpelstiltskin)
- pon (partner of numb)
- Fas3 (Fasciclin 3)
- noc (no ocelli)
- Ptp10D (Protein tyrosine phosphatase 10D)
- Cirl (Calcium-independent receptor for alpha-latrotoxin)
- fra (frazzled)
- en (engrailed)
- rst (roughest)
- fz2 (frizzled 2)
- ft (fat)
- ihog (interference hedgehog)
- gukh (GUK-holder)
- ato (atonal)
- E(spl)m8-HLH (Enhancer of split m8, helix-loop-helix)
- Lac (Lachesin)
- Dll (Distal-less)
- Gli (Gliotactin)
- Ser (Serrate)
- Nrg (Neuroglian)
- dac (dachshund)
- rols (rolling pebbles)
- Inx3 (Innexin 3)
- pyd (polychaetoid)
- ss (spineless)
- Eph (Eph receptor tyrosine kinase)
- sdk (sidekick)
- drl (derailed)
- wg (wingless)
- Dlish (Dachs ligand with SH3s)
- mirr (mirror)
- mav (maverick)
- Toll-7 (Toll-7)
- rn (rotund)
- 18w (18 wheeler)
- bou (boudin)
- ogre (optic ganglion reduced)
- sinu (sinuous)
- kkv (krotzkopf verkehrt)
- fng (fringe)
- esn (espinas)
- grh (grainy head)
- knk (knickkopf)
- Cad99C (Cadherin 99C)
- so (sine oculis)
- pzg (putzig)
- dlp (dally-like)
- DCP2 (Decapping protein 2)
- fj (four-jointed)
- CtBP (C-terminal Binding Protein)
- trn (tartan)
- ck (crinkled)
- vari (varicose)
- sas (stranded at second)
- klar (klarsicht)
- ci (cubitus interruptus)
- PlexB (Plexin B)
- CBP (sarcoplasmic calcium-binding protein)
- numb (numb)
- zip (zipper)
- crb (crumbs)
- ds (dachsous)
- pk (prickle)
- psq (pipsqueak)
- Sema2b (Semaphorin 2b)
- fz (frizzled)
- uif (uninflatable)
- kug (kugelei)
- robo2 (roundabout 2)
- eyg (eyegone)
- Tollo (tollo)
- Wnt5 (Wnt oncogene analog 5)
- dpp (decapentaplegic)
- shf (shifted)
- bowl (brother of odd with entrails limited)
